microRNA set: GO0004896 cytokine receptor activity
Species: Mus musculus
Database: miEAA, miRWalk GO mature

microRNAs (5):
- mmu-miR-122-5p
- mmu-miR-30e-5p
- mmu-miR-541-5p
- mmu-miR-758-3p
- mmu-miR-9-5p
